Organism: Homo sapiens
Source: ChEA3 tissue library, liver
Content: genes co-expressed with the factor in samples of this tissue

Co-expressed genes (300):
ZNF679, CRYGGP, MTND2P20, OR8K3, RP11-359P18.6, TGIF2LX, RP11-359P18.5, RP3-344J20.1, GMCL2, RP11-566H16.1, CLVS2, CYP4F44P, AP000362.1, RBMY2YP, SRSF1P1, MAGEC3, MTND4P28, RP11-295P22.3, CTC-281M20.3, GPR158, KHDC1L, TPTE, TGIF2LY, PGA3, LIPF,
RBMY1HP, HNRNPCL3, SLC9B1P1, SLC25A15P4, WI2-2118C23.2, BMI1P1, AC125634.1, MTCYBP9, OR1F1, CYP7A1, RP11-1217F2.22, FRG2JP, MTCO3P30, PRAMEF33, CU104787.1, PRAMEF15, MTND5P30, AP000859.4, RP3-406C18.1, XAGE5, SAGE3P, TRAV30, SERPINA7P1, ZNF676, OR4N4,
GRM2, MAGEC1, OR4T1P, RP11-323K10.1, CYP2AB1P, EIF4A1P12, PRAMEF27, RP11-393B14.2, CTA-246H3.8, PTGFR, BNIP3P29, UBTFL2, PPP4R3C, OR8F1P, OLFM2, PGA4, CTD-2353N24.1, SCAF4, OR5H7P, RBMY2OP, CYP3A137P, RP11-797H7.1, PRAMEF25, SOD1, FAM8A2P,
AC007557.5, RP11-463M14.1, DUX4L31, OR8B9P, RP11-23F23.3, CTD-2293H3.3, RBMY2FP, EFL1P2, FAABTP, CTD-2269E23.3, OR52B2, BNIP3P30, CYCSP41, ACTL6B, RP11-94P11.3, BAGE2, LRRC37A12P, DPPA3P3, ACSM1, OR2AM1P, ZNF725P, VN1R87P, CYP2G2P, OR7E25P, RAC1P9,
GAPDHP23, TRAV8-7, MTCO3P4, TRAV32, MAGEC2, SSU72P6, GAPDHP49, NLGN4X, MDGA2, KIF25, LCE2D, AGGF1P5, FRMD7, RP11-388K12.3, MTND3P22, CLUHP1, CALML6, DCAF4L2, VN1R85P, DSCR4, HMCN2, RP11-143N13.4, SSU72L5, MTCO1P51, AP005901.1,
ABCA4, RPL7P30, KCNH6, RP11-118N24.2, SULT1C2, TFDP3, RP11-419C19.3, RP11-440D17.5, OR52E6, LA16C-13E4.3, OR56A3, FOXN4, RP11-131M6.3, ZNF208, CSMD1, VENTXP3, TTBK1, AL354822.1, RP11-155G14.1, KRT19P6, SHROOM2P1, SGK3, BNIP3P36, MTCYBP4, TPRX2,
ZNF971P, MTND1P24, ZNF733P, RPS4Y2, RP4-590F24.1, MTCO3P39, AL050303.12, RP11-640M9.4, RP11-73B2.3, RHO, RP11-402P6.15, RP11-419C19.1, SERPINA12, RP11-364B6.2, SSU72L2, SAPCD2P4, CNTNAP4, GRPEL2P1, RP11-517B11.6, DCAF8L2, PRAMEF5, MAPK8IP2, RARRES2P6, RP11-301M17.2, RP11-348A7.1,
OR1F2P, FGF14, CD300LB, AC138623.1, LINC03043, TRAV28, FBXO27, AJ239318.1, RP11-42L13.3, SYT3, DNAH6, MTCO1P47, MTATP6P22, ENPP7, RP11-655G22.2, RP1-273G13.2, RP11-347C18.4, COL5A3, RPL12P3, CYP4A27P, OR8B4, RP11-32D4.1, RP11-1217F2.19, RP11-402P6.9, RP11-98H4.4,
RALYL, RP11-1217F2.21, OR52E5, WDR82P1, RP11-35N6.6, AC024082.3, URB1, RP11-603B24.6, OR8B12, EPHX1, AC016724.6, UQCRHP4, RP11-552J9.11, RP11-344N17.3, OR52L1, TRAV33, RP11-350E12.4, AC087499.9, AC006116.20, ERO1B, UBXN2B, RP11-451O13.1, RP11-576C2.1, PRPS1, GPLD1,
SLITRK1, OR52Q1P, MKRN4P, FGGY, KNG1, AC017081.2, SLC25A44, SPCS1, RP11-1152B5.1, FRMPD1, LYNX1, IGHVIII-38-1, RBMY2AP, MED14P1, FH, NRBP2, RP11-510N19.2, DNAJA1, TRBV15, MAGEB2, RARRES2P7, IL11RA, COL24A1, ZNF728, GABRR3,
GAST, SPATC1, BSN, C2orf69P1, SSU72L3, SULT1C2P2, OR5H6, GABRG3, TSPY18P, TSPY19P, MTCO1P1, RP11-347H15.5, PRAMEF11, CTB-88F18.2, AC254995.1, CCDC187, USH2A, FAM8A6P, GHRHR, RP11-467M13.2, RP11-680G24.1, SPATA31F2P, AC115115.4, TP53TG3GP, MAN1A2P1,
HNRNPA1P69, RPL23AP42, UQCRB, CIAO2AP2, MT-ND2, KMO, MTND1P19, RP11-323A7.1, GPR88, AC007322.1, GSTA4, MTND2P40, TSPY22P, BX004987.1, SPTBN4, MYH14, BMI1, PABPC1P6, OR52E4, DNAH1, ENHO, SSX2, ZEB2P1, OR5BP1P, SDHDP1

Transcription factor: ZNF735 (zinc finger protein 735)
